Gene set: MP_ECTOPIC_PURKINJE_CELL
Species: Mus musculus
Database: MSigDB 2026.2.Mm, Mammalian Phenotype Ontology
Description: Purkinje cell body resides in places other than the Purkinje cell layer in the cerebellum
Exact source: MP:0000885

Members (27):
- Cdk5r1 (cyclin dependent kinase 5, regulatory subunit 1)
- Dab1 (disabled 1)
- B4galt2 (UDP-Gal:betaGlcNAc beta 1,4- galactosyltransferase, polypeptide 2)
- Ctnna2 (catenin alpha 2)
- Acp2 (acid phosphatase 2, lysosomal)
- Pomk (protein-O-mannose kinase)
- Rora (RAR-related orphan receptor alpha)
- Cxcr4 (C-X-C motif chemokine receptor 4)
- Pafah1b1 (platelet-activating factor acetylhydrolase, isoform 1b, subunit 1)
- Plxnb2 (plexin B2)
- Reln (reelin)
- Myh10 (myosin, heavy polypeptide 10, non-muscle)
- Tor1a (torsin family 1, member A (torsin A))
- Pax6 (paired box 6)
- Kcnj6 (potassium inwardly-rectifying channel, subfamily J, member 6)
- Adgrg1 (adhesion G protein-coupled receptor G1)
- Lyst (lysosomal trafficking regulator)
- Unc5c (unc-5 netrin receptor C)
- Zfp423 (zinc finger protein 423)
- Rpl27a (ribosomal protein L27A)
- Rb1 (RB transcriptional corepressor 1)
- Atf2 (activating transcription factor 2)
- Atm (ataxia telangiectasia mutated)
- Sun1 (Sad1 and UNC84 domain containing 1)
- Apc2 (APC regulator of WNT signaling pathway 2)
- Kif14 (kinesin family member 14)
- Mid1 (midline 1)
